# negative regulation of biomineral tissue development

Organism: Bos taurus
Source: Gene Ontology annotations
Aspect: biological process
Evidence codes: IEA electronic annotation

Any process that stops, prevents, or reduces the frequency, rate or extent of biomineral tissue development, the formation of hard tissues that consist mainly of inorganic compounds.

Genes annotated directly: involved in, IEA (4):
TGFB1 NOTCH1 SOX9 CDON

Further genes annotated to more specific terms (7):
AHSG, ASPN, FGF23, GREM1, PTK2B, RFLNB, SRGN

Identifier: GO:0070168
Parent terms: is a negative regulation of developmental process; is a regulation of biomineral tissue development
Regulates: negatively regulates biomineral tissue development
Child terms with annotated genes: negative regulation of bone mineralization (6); negative regulation of tooth mineralization (1)
